Organism: Mus musculus
Source: Alliance of Genome Resources disease annotations
Evidence codes: IEA electronic annotation

Associated genes (1):
- Wnt3 (WNT family member 3): implicated via orthology, IEA based on WNT3 (Hsa)

Disease: tetraamelia syndrome 1
A tetraamelia syndrome characterized by complete limb agenesis without defects of scapulae or clavicles that has material basis in homozygous or compound heterozygous mutation in WNT3 on chromosome 17q21.31-q21.32.
Identifier: DOID:0112192
Synonyms: TETAMS1; Tetra-Amelia Autosomal Recessive; Tetraamelia, Autosomal Recessive; tetra-amelia syndrome 1; tetraamelia syndrome, autosomal recessive; WNT3-RELATED CONDITION
Parent terms: is a autosomal recessive disease; is a tetraamelia syndrome
